MP_ABSENT_ACROSOME
Mus musculus, MSigDB 2026.2.Mm, Mammalian Phenotype Ontology

mature spermatozoa lack the cap-like structure at the anterior end of the sperm head that produces enzymes needed for egg penetration

Exact source: MP:0008839

Members (21):
Agfg1, AU040320, Best1, Brd7, Ccdc62, Cep72, Cfap65, Dnaaf3, Fads2, Golga2, Gopc, Mfsd14a, Mkrn2, Pdcl2, Rxrb, Sgms1, Slc9a8, Tbc1d20, Tmf1, Vps13b, Zpbp
